# nephrolithiasis

Organism: Danio rerio
Source: Alliance of Genome Resources disease annotations
Evidence codes: IEA electronic annotation

A kidney disease characterized by the formation of stoney concentrations in the kidneys.

Associated genes (21):
- pdgfrb (platelet-derived growth factor receptor, beta polypeptide): implicated via orthology, IEA based on Pvr (Dme)
- rgs14b (regulator of G protein signaling 14b): implicated via orthology, IEA based on RGS14 (Hsa)
- yap1 (Yes1 associated transcriptional regulator): implicated via orthology, IEA based on yki (Dme)
- slc34a1a (solute carrier family 34 member 1a): implicated via orthology, IEA based on SLC34A1 (Hsa)
- kita (KIT proto-oncogene, receptor tyrosine kinase a): implicated via orthology, IEA based on Pvr (Dme)
- slc9a3.2 (solute carrier family 9 member A3, tandem duplicate 2): implicated via orthology, IEA based on Nhe2 (Dme)
- casr (calcium sensing receptor): implicated via orthology, IEA based on CASR (Hsa)
- flt4 (fms related receptor tyrosine kinase 4): implicated via orthology, IEA based on Pvr (Dme)
- gsr (glutathione-disulfide reductase): marker via orthology, IEA based on Gsr (Rno)
- flt1 (fms related receptor tyrosine kinase 1): implicated via orthology, IEA based on Pvr (Dme)
- csf1rb (colony stimulating factor 1 receptor, b): implicated via orthology, IEA based on Pvr (Dme)
- slc9a5 (solute carrier family 9 member A5): implicated via orthology, IEA based on Nhe2 (Dme)
- slc34a1b (solute carrier family 34 member 1b): implicated via orthology, IEA based on SLC34A1 (Hsa)
- slc9a3.1 (solute carrier family 9 member A3, tandem duplicate 1): implicated via orthology, IEA based on Nhe2 (Dme)
- rgs14a (regulator of G protein signaling 14a): implicated via orthology, IEA based on RGS14 (Hsa)
- pdgfra (platelet-derived growth factor receptor, alpha polypeptide): implicated via orthology, IEA based on Pvr (Dme)
- tgfb1a (transforming growth factor, beta 1a): marker via orthology, IEA based on Tgfb1 (Rno)
- cat (catalase): implicated via orthology, IEA based on Cat (Dme)
- wwtr1 (WW domain containing transcription regulator 1): implicated via orthology, IEA based on yki (Dme)
- kdrl (kinase insert domain receptor like): implicated via orthology, IEA based on Pvr (Dme)
- kdr (kinase insert domain receptor (a type III receptor tyrosine kinase)): implicated via orthology, IEA based on Pvr (Dme)

Further genes annotated to more specific terms (28):
- clcn4 (Cl-/H+ antiporter 4)
- pth1b (parathyroid hormone 1b)
- oxgr1a.1 (oxoglutarate (alpha-ketoglutarate) receptor 1a, tandem duplicate 1)
- tlr4ba (toll-like receptor 4b, duplicate a)
- mpx (myeloid-specific peroxidase)
- pth1a (parathyroid hormone 1a)
- bglap (bone gamma-carboxyglutamate protein)
- epx (eosinophil peroxidase)
- nherf1a (NHERF family PDZ scaffold protein 1a)
- slc26a1 (solute carrier family 26 member 1)
- il1fma (interleukin-1 family member A)
- oxgr1a.3 (oxoglutarate (alpha-ketoglutarate) receptor 1a, tandem duplicate 3)
- f2 (coagulation factor II, thrombin)
- cahz (carbonic anhydrase)
- nherf1b (NHERF family PDZ scaffold protein 1b)
- mgp (matrix Gla protein)
- ocrl (OCRL inositol polyphosphate-5-phosphatase)
- spp1 (secreted phosphoprotein 1)
- cd44b (CD44 molecule (IN blood group) b)
- znf365 (zinc finger protein 365)
- fn1b (fibronectin 1b)
- clcn5a (Cl-/H+ antiporter 5a)
- oxgr1a.2 (oxoglutarate (alpha-ketoglutarate) receptor 1a, tandem duplicate 2)
- ambp (alpha-1-microglobulin/bikunin precursor)
- clcn3 (Cl-/H+ antiporter 3)
- fn1a (fibronectin 1a)
- clcn5b (Cl-/H+ antiporter 5b)
- bglapl (bone gamma-carboxyglutamate (gla) protein, like)

Identifier: DOID:585
Synonyms: calcium oxalate urolithiasis; calculus of kidney and ureter; stone - kidney/ureter; UAN
Parent terms: is a urolithiasis; is a kidney disease
Child terms with annotated genes: Dent disease (5); calcium oxalate nephrolithiasis (26); uric acid nephrolithiasis (2)
